Factor: CG9876 (uncharacterized protein)
Species: Drosophila melanogaster
Database: GTRD 18.06
Method: at least one ChIP-seq meta-cluster of the factor in the promoter, -1000 to +100 bp from the transcription start site

Bound genes (279):
Acsf2, Adck1, Adk2, alc, Alg3, Alh, Art3, asRNA:CR45804, asRNA:CR45928, Atat, bark, bcd, betaTub56D, bgcn, Boot, Brf, bves, cact, CAH3, CBP, CenG1A, CG10098, CG10413, CG10600, CG11247,
CG11857, CG12194, CG12299, CG1275, CG12929, CG13016, CG13018, CG13501, CG13531, CG1354, CG13896, CG13921, CG14100, CG14434, CG14610, CG14762, CG14965, CG15120, CG15747, CG1607, CG17778, CG17896, CG1792, CG18549, CG18622,
CG1888, CG2656, CG2811, CG2993, CG3009, CG3104, CG31789, CG32176, CG3253, CG33169, CG33170, CG3358, CG34126, CG3437, CG3552, CG3698, CG4049, CG4294, CG43293, CG4338, CG43658, CG44286, CG4497, CG4586, CG5098,
CG5131, CG5757, CG5805, CG6833, CG6966, CG7130, CG7601, CG7639, CG7656, CG7737, CG7744, CG7841, CG7943, CG8079, CG8132, CG8249, CG8320, CG8360, CG8372, CG8788, CG8892, CG9004, CG9147, CG9743, Chchd2,
CHMP2B, Chro, CIA30, CkIalpha, cnn, Coq4, Cp190, cpo, crp, Cyp6u1, D19B, dco, dnc, Doa, Dpit47, dup, E23, eEF1alpha1, eEF1gamma, eIF1, eIF2Bbeta, eIF6, Elp5, Ent2, Ets96B,
FBgn0026370, FBgn0037636, FBgn0260441, Fbw5, frc, GCS2beta, gish, goe, Gprk2, gro, GstE13, Hexo2, HmgZ, Hmt4-20, Hpf1, hpo, Hrd3, Hs2st, Hsp83, Ip259, jigr1, Jwa, Kank, l(1)G0320, lace,
larp, Lk6, lncRNA:CR31044, lncRNA:CR31840, lncRNA:CR42794, lncRNA:CR43130, lncRNA:CR44092, lncRNA:CR44810, lncRNA:CR44895, lncRNA:CR45168, lncRNA:CR45643, Lon, Mad, mask, MED30, MFS10, mir-308, mir-4981, Mkk4, Mnat9, moody, mrj, mRpL23, mRpL41, mRpS10,
mRpS23, mrt, Msp300, mts, mtSSB, MYPT-75D, Nacalpha, nebu, Nelf-E, NFAT, ninaG, NK7.1, Nuak, Nup37, PAPLA1, Pex11ab, ph-p, Phs, Pi3K21B, PIG-F, pkaap, PNPase, Polr2F, Polr2H, Ptpmeg2,
PTPMT1, px, RabGGTa, Rack1, RanGAP, Rbsn-5, Regnase-1, Rev1, RhoGAP71E, Ripalpha, Rme-8, RpL14, RpL17, RpL23, RpL23A, RpL28, RpL31, RpL32, RpL34b, RpL37-1, RpL7, RpLP0, RpS15Aa, RpS16, RpS21,
RpS23, RpS27, RpS27A, RpS28b, RpS5a, Rtnl1, sds22, Setd3, sgll, Shc, SkpA, SLIRP2, sls, Smg5, snoRNA:Me28S-A774a, snoRNA:Me28S-A774b, snoRNA:Me28S-A982a, snoRNA:Me28S-G2173, snoRNA:Me28S-G3255a, snoRNA:Or-aca5, snoRNA:Or-CD11a, snoRNA:Or-CD11b, snoRNA:Or-CD11c, snoRNA:Psi28S-1175a, snoRNA:Psi28S-1232,
snoRNA:Psi28S-2949, snoRNA:U49:66Da, snoRNA:U49:66Db, Sox14, sp3, Spase22-23, Sptz, Sry-delta, Ssl1, sti, Stt3A, Syx4, tamo, tank, Tcs5, tral, TRAM, Trmt6, tun, tzn, Ufsp1, Ugalt, Uhg4, Unr, Vha16-5,
yps, Z600, zf30C, Zfrp8
